Organism: Aspergillus nidulans FGSC A4
Source: Gene Ontology annotations
Aspect: molecular function
Evidence codes: IBA biological aspect of ancestor

Genes annotated directly (1):
- pkaR: enables, IBA

GO term: cAMP binding
Binding to cAMP, the nucleotide cyclic AMP (adenosine 3',5'-cyclophosphate).
Identifier: GO:0030552
Synonyms: 3',5' cAMP binding; 3',5'-cAMP binding; adenosine 3',5'-cyclophosphate binding; cyclic AMP binding
Parent terms: is a cyclic nucleotide binding; is a adenyl ribonucleotide binding; is a anion binding
